Ischemia/reperfusion injury
Rattus norvegicus, miEAA, MNDR precursor

microRNAs (2):
- rno-mir-199a
- rno-mir-21
